Set: gnb5a
Species: Danio rerio
Database: FishEnrichr library GO Biological Process 2018
Set type: genes annotated to a Gene Ontology biological process

Genes (31):
- abraa (actin binding Rho activating protein a)
- disp1 (dispatched RND transporter family member 1)
- ogdhb (oxoglutarate dehydrogenase b)
- nkx2
- si:ch211-266g18
- lims2 (LIM zinc finger domain containing 2)
- slc2a12 (solute carrier family 2 member 12)
- tnnt2a (troponin T type 2a (cardiac))
- fbxo32 (F-box protein 32)
- ankhd1 (ankyrin repeat and KH domain containing 1)
- acvrl1 (activin A receptor like type 1)
- sulf1 (sulfatase 1)
- sgcg (sarcoglycan, gamma)
- sgcd (sarcoglycan, delta (dystrophin-associated glycoprotein))
- tpm4a (tropomyosin 4a)
- rangrf (RAN guanine nucleotide release factor)
- notch3 (notch receptor 3)
- lrrc10 (leucine rich repeat containing 10)
- hbegfb (heparin binding EGF like growth factor b)
- lims1 (LIM zinc finger domain containing 1)
- desma (desmin a)
- ogdha (oxoglutarate dehydrogenase a)
- gli2a (GLI family zinc finger 2a)
- dnd1 (DND microRNA-mediated repression inhibitor 1)
- vegfd (vascular endothelial growth factor D)
- strip1 (striatin interacting protein 1)
- bag3 (BAG cochaperone 3)
- myh11a (myosin, heavy chain 11a, smooth muscle)
- smyd1b (SET and MYND domain containing 1b)
- apex1 (apurinic/apyrimidinic endodeoxyribonuclease 1)
- rad21a (RAD21 cohesin complex component a)
